# GO0031576 g2 m transition checkpoint

Organism: Homo sapiens
Source: miEAA, miRWalk GO mature

microRNAs (16):
- hsa-let-7b-5p
- hsa-miR-17-5p
- hsa-miR-192-5p
- hsa-miR-193b-3p
- hsa-miR-20a-5p
- hsa-miR-215-5p
- hsa-miR-221-3p
- hsa-miR-26a-5p
- hsa-miR-26b-5p
- hsa-miR-320a-3p
- hsa-miR-342-3p
- hsa-miR-484
- hsa-miR-505-3p
- hsa-miR-744-5p
- hsa-miR-769-5p
- hsa-miR-92b-3p
